Set: phagocytosis
Species: Homo sapiens
Database: Harmonizome dataset GO Biological Process Annotations 2023
Description: An endocytosis process that results in the engulfment of external particulate material by phagocytes. The particles are initially contained within phagocytic vacuoles (phagosomes), which then fuse with primary lysosomes to effect digestion of the particles. (Gene Ontology, GO_0006909)
Link: http://amigo.geneontology.org/amigo/term/GO_0006909
Set type: biological process
Association: gene-biological process associations from curated gene annotations
Measurement: association by literature curation

Genes (70):
TM9SF4 CD14 PIP5K1C CORO1A MYD88 ITGAV ITGAM ELMO1 ARHGAP25 ELANE LDLR MYH9 CD36 ADGRB1 MET HAVCR1 CORO1C TREM2 MST1R ADORA2A CEACAM4 PLD4 GSN CD302 TLR4
CD93 AXL TAFA4 PIP5K1A TIMD4 GAS6 TICAM2 TGM2 ITGB2 GULP1 MESD ADORA1 NR1H3 AIF1 VAMP7 RARA TYROBP BLTP1 SYT7 ALOX15 HMGB1 ANXA11 P2RY6 BIN2 SLC11A1
LRP1 PECAM1 DOCK1 ANXA1 ARHGAP12 MEGF10 MSR1 TYRO3 MERTK JMJD6 ANXA3 RAB11FIP2 CDC42 LTAP1 SH3BP1 FCGR2B ITGB1 MARCO ITGB3 SRPX
